Signature: Breast_Lin09_23genes
Species: Homo sapiens
Database: GeneSigDB
Description: Tableÿ3ÿFunctional classification of the 23-genes corresponding to the predictive 25 probe sets
Tissue: Breast
Study organism: Human
Platform: affy_U133Plus2
Source paper: PMID 19967557, Table31

Genes (22):
TIMP1, USP25, GNE, SHC1, PRPF38B, SMARCA2, N4BP2L1, GNGT2, MT1P3, TRIM68, NNMT, ELMO1, ABCB1, ERF, SMARCD3, UTRN, SGSM2, USP12, ENTPD1, PIP5K1B, ACO1, TNFRSF1A
